GO term: complement-mediated synapse pruning
Species: Canis lupus familiaris
Database: Gene Ontology annotations
Description: Synaptic pruning mediated by complement system signaling.
Identifier: GO:0150062
Synonyms: complement-dependent synapse pruning
Parent terms: is a synapse pruning
Aspect: biological process
Evidence codes: IEA electronic annotation

Genes annotated directly (2):
- C3 (complement C3): involved in, IEA
- C1QA (complement C1q A chain): involved in, IEA
